Organism: Homo sapiens
Source: Rat Genome Database disease ontology annotations
Further genes annotated only to more specific terms: 1185
Evidence codes: EXP inferred from experiment; IAGP association of genotype and phenotype; ISO sequence orthology

Genes annotated directly (295):
- ABCA4: IAGP from ClinVar PMID:10413692; IAGP from ClinVar PMID:11017087
- ABCC8: IAGP from ClinVar PMID:10204114
- ACTB: EXP from CTD PMID:22366783
- ACTG1: EXP from CTD PMID:22366783
- ADGRG1: IAGP from ClinVar PMID:15044805
- ADNP: IAGP from ClinVar PMID:25741868
- AFF2: IAGP from ClinVar PMID:25741868
- AGRN: IAGP from ClinVar PMID:25741868
- AIRE: IAGP from ClinVar PMID:18682433
- ALDH18A1: IAGP from ClinVar PMID:28492532
- ALG1: IAGP from ClinVar PMID:20679665
- AMPD2: IAGP from ClinVar PMID:25741868
- ANK3: IAGP from ClinVar PMID:25741868
- ANKRD11: IAGP from ClinVar PMID:25741868
- AP4E1: IAGP from ClinVar PMID:21620353
- AP4M1: IAGP from ClinVar PMID:25741868
- ARHGEF15: IAGP from ClinVar PMID:28492532
- ARHGEF9: IAGP from ClinVar PMID:28492532
- ARID1A: IAGP from ClinVar PMID:25741868
- ARX: IAGP from ClinVar PMID:28492532
- ASAH1: IAGP from ClinVar PMID:25741868
- ASH1L: IAGP from ClinVar; IAGP from ClinVar PMID:25741868
- ASPM: IAGP from ClinVar PMID:19028728; IAGP from ClinVar PMID:25741868
- ATL1: IAGP from ClinVar PMID:25741868
- ATP1A2: IAGP from ClinVar PMID:28492532
- ATRX: IAGP from ClinVar PMID:25741868
- AXIN2: IAGP from ClinVar PMID:21472303; IAGP from ClinVar PMID:24033266
- B4GALT7: IAGP from ClinVar PMID:28492532
- BAP1: IAGP from ClinVar PMID:25741868
- BARD1 (BRCA1 associated RING domain 1): IAGP from ClinVar PMID:24033266; IAGP from ClinVar PMID:25741868
- BICD2: IAGP from ClinVar PMID:28492532
- BLM: IAGP from ClinVar PMID:25741868
- BMPR1A: IAGP from ClinVar PMID:25741868
- BMPR1B (bone morphogenetic protein receptor type 1B): IAGP from ClinVar PMID:28492532
- BRAF: IAGP from ClinVar PMID:16439621; IAGP from ClinVar PMID:17704260
- BRCA2 (BRCA2 DNA repair associated): IAGP from ClinVar PMID:11927503
- BTD: IAGP from ClinVar PMID:10206677
- C19orf12: IAGP from ClinVar PMID:21981780
- CACNA1A: IAGP from ClinVar PMID:10024348; IAGP from ClinVar PMID:23934111; IAGP from ClinVar PMID:25741868; 1 more
- CACNA1D: IAGP from ClinVar PMID:25741868
- CACNA1S: IAGP from ClinVar PMID:11034874
- CAMK2B: IAGP from ClinVar PMID:25741868
- CAMSAP1: IAGP from ClinVar PMID:25741868
- CAPN3: IAGP from ClinVar PMID:25741868
- CARS2: IAGP from ClinVar PMID:17576681
- CASK: IAGP from ClinVar PMID:25741868
- CCDC78 (coiled-coil domain containing 78): IAGP from ClinVar PMID:25741868
- CEP290 (centrosomal protein 290): IAGP from ClinVar PMID:16682970; IAGP from ClinVar PMID:25741868
- CHD2: IAGP from ClinVar PMID:25741868
- CHD5: IAGP from ClinVar PMID:25741868
- CHEK2: IAGP from ClinVar PMID:10617473
- CHIT1: IAGP from ClinVar PMID:25741868
- CHRNB2: IAGP from ClinVar PMID:26467025
- CIC (capicua transcriptional repressor): IAGP from ClinVar PMID:25741868
- CIT: IAGP from ClinVar PMID:25741868
- CLCN2: IAGP from ClinVar PMID:25741868
- CLCN4: IAGP from ClinVar PMID:25741868
- CLN6: IAGP from ClinVar PMID:25741868
- CLPB: IAGP from ClinVar PMID:25597511
- CLTC: IAGP from ClinVar PMID:25741868
- CNOT1: IAGP from ClinVar PMID:25741868
- COL12A1: IAGP from ClinVar PMID:25741868
- COL4A1: IAGP from ClinVar PMID:17078022
- COL5A1: IAGP from ClinVar PMID:28492532
- COL5A2 (collagen type V alpha 2 chain): IAGP from ClinVar PMID:28492532
- COQ8A (coenzyme Q8A): IAGP from ClinVar PMID:18319072
- CPT2: IAGP from ClinVar PMID:12673791
- CR2: IAGP from ClinVar PMID:28492532
- CRADD: IAGP from ClinVar PMID:25741868
- CRBN (cereblon): EXP from CTD PMID:27751757
- CSF1R: IAGP from ClinVar PMID:22197934
- CSNK2B: IAGP from ClinVar PMID:25741868
- CTNNB1: IAGP from ClinVar PMID:25741868
- CUBN: IAGP from ClinVar PMID:25741868
- CYP2U1: IAGP from ClinVar PMID:25741868
- DARS2: IAGP from ClinVar PMID:17384640
- DCX: IAGP from ClinVar PMID:25741868
- DDX3X: IAGP from ClinVar PMID:25741868
- DEPDC5: IAGP from ClinVar PMID:23542697; IAGP from ClinVar PMID:25741868
- DGKZ: IAGP from ClinVar PMID:28492532
- DIAPH1: IAGP from ClinVar PMID:25741868
- DLD: IAGP from ClinVar PMID:11186938
- DLG3 (discs large MAGUK scaffold protein 3): IAGP from ClinVar PMID:25741868
- DNMT1: IAGP from ClinVar PMID:28492532
- DRP2: IAGP from ClinVar PMID:25741868
- DSP: IAGP from ClinVar PMID:25741868
- DYNC1H1: IAGP from ClinVar PMID:22368300; IAGP from ClinVar PMID:23603762; IAGP from ClinVar PMID:25741868
- DYRK1A: IAGP from ClinVar PMID:25741868
- EIF2B2: IAGP from ClinVar PMID:21307862; IAGP from ClinVar PMID:21484434
- EP300: IAGP from ClinVar PMID:25741868
- EPM2A: IAGP from ClinVar PMID:25741868
- ERLIN2: IAGP from ClinVar PMID:25741868
- EXOSC3: IAGP from ClinVar PMID:18414213; IAGP from ClinVar PMID:25741868
- FA2H: IAGP from ClinVar PMID:15337768
- FBN1: IAGP from ClinVar PMID:24033266
- FERRY3: IAGP from ClinVar PMID:25741868
- FGD1: EXP from CTD PMID:11093277
- FGFR3: IAGP from ClinVar PMID:10053006
- FIG4: IAGP from ClinVar PMID:28492532
- FOXG1: IAGP from ClinVar PMID:19564653
- FUCA1 (alpha-L-fucosidase 1): IAGP from ClinVar PMID:10094192
- GAA: IAGP from ClinVar PMID:11071489
- GALC: IAGP from ClinVar PMID:16607461
- GATAD2B: IAGP from ClinVar PMID:25741868
- GCH1: IAGP from ClinVar PMID:25741868
- GFAP: IAGP from ClinVar PMID:11138011
- GJB1: IAGP from ClinVar PMID:10071100
- GJB2 (gap junction protein beta 2): IAGP from ClinVar PMID:10204859; IAGP from ClinVar PMID:25741868
- GJC2: IAGP from ClinVar PMID:15192806; IAGP from ClinVar PMID:25741868
- GLDC: IAGP from ClinVar PMID:22171071; IAGP from ClinVar PMID:25741868
- GPC3 (glypican 3): IAGP from ClinVar PMID:25741868
- GRIN1: IAGP from ClinVar PMID:27164704
- GRIN2B: IAGP from ClinVar PMID:25741868
- H1-4: IAGP from ClinVar PMID:23945933
- HCN4: IAGP from ClinVar PMID:25741868
- HEXA: IAGP from ClinVar PMID:12108829
- HNF1A: IAGP from ClinVar PMID:25741868
- HOXA1: EXP from CTD PMID:10529420
- HOXB1: EXP from CTD PMID:10529420
- HSD17B4: IAGP from ClinVar PMID:25741868
- HUWE1: IAGP from ClinVar PMID:25741868
- IFT74: IAGP from ClinVar PMID:25741868
- IGHMBP2: IAGP from ClinVar PMID:28492532
- IKBKG: IAGP from ClinVar PMID:25741868
- IQSEC2: IAGP from ClinVar PMID:21686261; IAGP from ClinVar PMID:25741868
- IRF2BP2: IAGP from ClinVar PMID:28492532
- JMJD1C: IAGP from ClinVar PMID:28492532
- KANSL1: IAGP from ClinVar PMID:25741868
- KCNB1 (potassium voltage-gated channel subfamily B member 1): IAGP from ClinVar PMID:25741868
- KCNC1: IAGP from ClinVar PMID:25741868
- KCNJ10: IAGP from ClinVar PMID:25741868
- KCNMA1: IAGP from ClinVar PMID:25741868
- KCNQ3: IAGP from ClinVar PMID:28492532
- KCNQ5: IAGP from ClinVar PMID:25741868
- KCNV2: IAGP from ClinVar PMID:17896311
- KCTD7: IAGP from ClinVar PMID:25741868
- KDM5C: IAGP from ClinVar; IAGP from ClinVar PMID:25741868
- KIAA0586: IAGP from ClinVar PMID:25741868
- KIF1A: IAGP from ClinVar PMID:25741868
- KIT: IAGP from ClinVar PMID:25741868
- KMT2D: IAGP from ClinVar PMID:16199547; IAGP from ClinVar PMID:25741868
- KMT2E: IAGP from ClinVar PMID:25741868
- KMT5B: IAGP from ClinVar PMID:25741868
- L2HGDH: EXP from CTD PMID:15385440
- LAMA1: IAGP from ClinVar PMID:25741868
- LAMB1: IAGP from ClinVar PMID:23472759; IAGP from ClinVar PMID:25741868
- LIAS: IAGP from ClinVar PMID:17576681; IAGP from ClinVar PMID:25741868
- LRBA: IAGP from ClinVar PMID:28492532
- LTBP2: IAGP from ClinVar PMID:28492532
- LZTR1: IAGP from ClinVar PMID:24362817
- MACF1: IAGP from ClinVar; IAGP from ClinVar PMID:25741868
- MAP2K2: IAGP from ClinVar PMID:16439621
- MAPK8IP3: IAGP from ClinVar PMID:25741868
- MAX: IAGP from ClinVar PMID:25741868
- MBOAT7: IAGP from ClinVar PMID:24033266
- MCOLN1: IAGP from ClinVar PMID:11030752; IAGP from ClinVar PMID:25741868
- MCPH1: IAGP from ClinVar PMID:20978018
- MECP2: IAGP from ClinVar PMID:10508514; IAGP from ClinVar PMID:11309367; IAGP from ClinVar PMID:18414213; 1 more
- MECR: IAGP from ClinVar PMID:17576681; IAGP from ClinVar PMID:25741868
- MED12: IAGP from ClinVar PMID:25741868
- MICU1: IAGP from ClinVar PMID:24336167
- MLYCD (malonyl-CoA decarboxylase): IAGP from ClinVar PMID:25741868; IAGP from ClinVar PMID:28492532
- MORC2: IAGP from ClinVar PMID:25741868
- MT-TP: IAGP from ClinVar PMID:31965079
- MT-TT: IAGP from ClinVar PMID:31965079
- MT-TV: IAGP from ClinVar PMID:31965079
- MTHFR: IAGP from ClinVar PMID:25741868
- MVK: IAGP from ClinVar PMID:25741868
- MYLK: IAGP from ClinVar PMID:25741868
- MYT1L: IAGP from ClinVar; IAGP from ClinVar PMID:25741868
- NAA15: IAGP from ClinVar PMID:25741868
- NALCN: IAGP from ClinVar PMID:25741868
- NAXD: IAGP from ClinVar PMID:25741868
- NCDN: IAGP from ClinVar PMID:25741868
- NDUFV1: IAGP from ClinVar PMID:10080174
- NEB: IAGP from ClinVar PMID:25741868
- NEXMIF: IAGP from ClinVar PMID:25741868; IAGP from ClinVar PMID:28492532
- NF1: IAGP from ClinVar PMID:10678181
- NFIA: IAGP from ClinVar PMID:25741868
- NLRP12: IAGP from ClinVar PMID:28492532
- NOD2: IAGP from ClinVar PMID:11385576
- NPR2: IAGP from ClinVar PMID:28492532
- NPRL3: IAGP from ClinVar PMID:17576681; IAGP from ClinVar PMID:25741868
- NRXN1: IAGP from ClinVar PMID:25741868
- NSD1: IAGP from ClinVar PMID:25741868
- NTHL1: IAGP from ClinVar PMID:25741868
- NTNG2: IAGP from ClinVar PMID:25741868
- NTRK1: IAGP from ClinVar PMID:10982191; IAGP from ClinVar PMID:25741868
- OCRL: IAGP from ClinVar PMID:16381338
- OPHN1: IAGP from ClinVar PMID:25741868
- PACS1: IAGP from ClinVar PMID:28492532
- PAFAH1B1: IAGP PMID:1754098
- PAK3: IAGP from ClinVar PMID:25741868
- PAX3: EXP from CTD PMID:7556916
- PAX6: EXP from CTD PMID:19329571
- PCDH19 (protocadherin 19): IAGP from ClinVar PMID:19214208
- PDHA1: IAGP from ClinVar PMID:25741868
- PEPD: IAGP from ClinVar PMID:10721675
- PEX6: IAGP from ClinVar PMID:28492532
- PGAP1: IAGP from ClinVar PMID:25741868
- PGAP2: IAGP from ClinVar PMID:25741868
- PHIP: IAGP from ClinVar PMID:16199547
- PIGG: IAGP from ClinVar PMID:25741868
- PIGT: IAGP from ClinVar PMID:25741868
- PIK3R2: IAGP from ClinVar PMID:28492532
- PLA2G6 (phospholipase A2 group VI): IAGP from ClinVar PMID:25741868
- PLEKHG5: IAGP from ClinVar PMID:28492532
- PLOD1: IAGP from ClinVar PMID:10874315
- PNKP (polynucleotide kinase 3'-phosphatase): IAGP from ClinVar PMID:20118933; IAGP from ClinVar PMID:25741868
- PNPLA6: IAGP from ClinVar PMID:25741868
- POC1A: IAGP from ClinVar PMID:25741868
- POLG: IAGP from ClinVar PMID:11555352; IAGP from ClinVar PMID:12210792; IAGP from ClinVar PMID:15477547; 1 more
- POMGNT1: IAGP from ClinVar PMID:25741868
- PPP2R1A: IAGP from ClinVar PMID:28492532
- PQBP1 (polyglutamine binding protein 1): IAGP from ClinVar PMID:25741868
- PRKAR1A: IAGP from ClinVar PMID:21651393
- PTCH1: IAGP from ClinVar PMID:25741868
- PTEN: IAGP from ClinVar PMID:12085208
- PTPN11: IAGP from ClinVar PMID:11704759; IAGP from ClinVar PMID:11992261; IAGP from ClinVar PMID:14644997
- PUF60: IAGP from ClinVar PMID:25741868
- PURA: IAGP from ClinVar PMID:25439098; IAGP from ClinVar PMID:25741868
- RANBP2: IAGP from ClinVar PMID:25741868
- RELN: IAGP PMID:10973257
- RFC1: IAGP from ClinVar PMID:25741868
- RNASEH2B: IAGP from ClinVar PMID:16845400
- RUSC2: IAGP from ClinVar PMID:25741868
- RYR1: IAGP from ClinVar PMID:12668474; IAGP from ClinVar PMID:25741868
- RYR2 (ryanodine receptor 2): IAGP from ClinVar PMID:23861362
- SAMD9L: IAGP from ClinVar PMID:25741868
- SART3: IAGP from ClinVar PMID:37296101
- SCN11A: IAGP from ClinVar PMID:28492532
- SCN1A: IAGP from ClinVar PMID:17054684; IAGP from ClinVar PMID:18930999
- SCN4A: IAGP from ClinVar PMID:1310898
- SCN8A: IAGP from ClinVar; IAGP from ClinVar PMID:25741868
- SCNN1B: IAGP from ClinVar PMID:25741868
- SETBP1 (SET binding protein 1): IAGP from ClinVar PMID:21037274
- SETD5: IAGP from ClinVar PMID:16757948; IAGP from ClinVar PMID:25741868
- SH3TC2: IAGP from ClinVar PMID:18414213
- SHANK3: IAGP from ClinVar PMID:25188300
- SLC17A5: IAGP from ClinVar PMID:25741868
- SLC22A5: IAGP from ClinVar PMID:20208395
- SLC25A22: IAGP from ClinVar PMID:25741868
- SLC25A46: IAGP from ClinVar PMID:17576681
- SLC6A1: IAGP from ClinVar PMID:25741868; IAGP from ClinVar PMID:25865495; IAGP from ClinVar PMID:28492532
- SLC6A8: IAGP from ClinVar PMID:16199547
- SLC6A9: IAGP from ClinVar PMID:25741868
- SMARCAL1: IAGP from ClinVar PMID:25741868
- SMC1A: IAGP from ClinVar PMID:25741868
- SMPD1: IAGP from ClinVar PMID:25741868
- SNAP25: IAGP from ClinVar PMID:25741868
- SNX14: IAGP from ClinVar; IAGP from ClinVar PMID:25439728
- SPAST: IAGP from ClinVar PMID:20932283
- SPG11: IAGP from ClinVar PMID:18079167; IAGP from ClinVar PMID:26467025
- SPG7: IAGP from ClinVar PMID:16534102
- SPRED1: EXP from CTD PMID:17704776
- STAG1: IAGP from ClinVar PMID:25741868
- STAT4: IAGP from ClinVar PMID:25741868
- SUGCT: IAGP from ClinVar PMID:18925613
- SYT1: IAGP from ClinVar PMID:25741868
- SZT2: IAGP from ClinVar PMID:25741868
- TBC1D24: IAGP from ClinVar PMID:24291220; IAGP from ClinVar PMID:25741868
- TBCD: IAGP from ClinVar PMID:25741868
- TBCK: IAGP from ClinVar PMID:16199547; IAGP from ClinVar PMID:25741868
- TCF12: IAGP from ClinVar PMID:23354436
- TLK2 (tousled like kinase 2): IAGP from ClinVar PMID:28492532
- TMEM94: IAGP from ClinVar PMID:25741868
- TNFRSF13B: IAGP from ClinVar PMID:17697196
- TNXB: IAGP from ClinVar PMID:25741868
- TP53RK: IAGP from ClinVar PMID:25741868
- TP73: ISO from CTD PMID:24190996
- TPP1: IAGP from ClinVar PMID:25741868
- TRAF3: IAGP from ClinVar PMID:28492532
- TRAPPC12: IAGP from ClinVar PMID:25741868
- TRAPPC9: IAGP from ClinVar PMID:2000476; IAGP from ClinVar PMID:25741868
- TRIO: IAGP from ClinVar PMID:25741868
- TRIT1: IAGP from ClinVar PMID:25741868
- TRMT10A: IAGP from ClinVar PMID:24204302
- TRPM7: IAGP from ClinVar PMID:25741868
- TSC2: IAGP from ClinVar PMID:17304050; IAGP from ClinVar PMID:25741868
- TSEN54 (tRNA splicing endonuclease subunit 54): IAGP from ClinVar PMID:25741868
- TUBA1A: IAGP from ClinVar PMID:25741868
- TUBB: IAGP from ClinVar PMID:25741868
- VLDLR: IAGP from ClinVar PMID:25741868
- VPS13A: IAGP from ClinVar PMID:12404112; IAGP from ClinVar PMID:25741868
- VPS13D: IAGP from ClinVar PMID:25741868
- VPS4A: IAGP from ClinVar PMID:25741868
- VRK1: IAGP from ClinVar PMID:18414213
- WAC: IAGP from ClinVar PMID:25741868
- WDR45: IAGP from ClinVar PMID:23687123
- WDR62: IAGP from ClinVar PMID:25741868
- WWOX: IAGP from ClinVar PMID:25741868
- ZBTB18: IAGP from ClinVar PMID:25741868
- ZBTB20: IAGP from ClinVar PMID:25741868
- ZEB2: IAGP from ClinVar PMID:16053902
- ZFYVE26 (zinc finger FYVE-type containing 26): IAGP from ClinVar PMID:25741868

Genes annotated directly: IAGP from ClinVar (25):
- AFG3L2 (AFG3 like matrix AAA peptidase subunit 2)
- AHDC1 (AT-hook DNA binding motif containing 1)
- ATP2B1 (ATPase plasma membrane Ca2+ transporting 1)
- BCAP31 (B cell receptor associated protein 31)
- DEAF1 (DEAF1 transcription factor)
- EEF2 (eukaryotic translation elongation factor 2)
- FBXW11 (F-box and WD repeat domain containing 11)
- GALNT2 (polypeptide N-acetylgalactosaminyltransferase 2)
- GNB1 (G protein subunit beta 1)
- GRIN2D (glutamate ionotropic receptor NMDA type subunit 2D)
- HNRNPU (heterogeneous nuclear ribonucleoprotein U)
- IFIH1 (interferon induced with helicase C domain 1)
- MT-ATP6 (mitochondrially encoded ATP synthase 6)
- MT-CYB (mitochondrially encoded cytochrome b)
- MT-ND4 (mitochondrially encoded NADH dehydrogenase 4)
- NRXN3 (neurexin 3)
- POLR3B (RNA polymerase III subunit B)
- POMT2 (protein O-mannosyltransferase 2)
- SETD1B (SET domain containing 1B, histone lysine methyltransferase)
- SON (SON DNA and RNA binding protein)
- TANC2 (tetratricopeptide repeat, ankyrin repeat and coiled-coil containing 2)
- TBX1 (T-box transcription factor 1)
- TCF4 (transcription factor 4)
- TSC1 (TSC complex subunit 1)
- WDR81 (WD repeat domain 81)

Disease: Nervous System Malformations
Structural abnormalities of the central or peripheral nervous system resulting primarily from defects of embryogenesis.
Identifier: DOID:9006534
Synonyms: ABNORMALITY OF THE NERVOUS SYSTEM; Congenital Anomalies, Nervous System; Cranioschises; Cranioschisis; Nervous System Abnormalities; Nervous System Abnormality
Parent terms: is a nervous system disease; is a Congenital Abnormalities
Child terms with annotated genes: hereditary sensory and autonomic neuropathy (24); Aicardi-Goutieres syndrome (13); Athabaskan brainstem dysgenesis syndrome (1); NFIA-related disorder (1); septooptic dysplasia (11); developmental delay, dysmorphic facies, and brain anomalies (1); cerebellar hypoplasia (80); early onset progressive encephalopathy with brain atrophy and thin corpus callosum (1); neurodevelopmental disorder with progressive spasticity and brain abnormalities (1); neurodevelopmental disorder with white matter abnormalities and gait disturbance (1); brain malformation renal syndrome (1); neural tube defect (175); neurodevelopmental disorder with midbrain and hindbrain malformations (1); microcephaly, growth deficiency, seizures, and brain malformations (1); complex cortical dysplasia with other brain malformations (1071); syndromic microphthalmia 3 (2); syndromic microphthalmia 6 (1); Dandy-Walker syndrome (47); Neurodevelopmental Disorder with Seizures and Brain Abnormalities (1); Neurodevelopmental Disorder with or without Autistic Features and/or Structural Brain Abnormalities (1); Agenesis of Corpus Callosum (282); Neurodevelopmental Disorder with Alopecia and Brain Abnormalities (1); Central Nervous System Vascular Malformations (36); Central Nervous System Cysts (42); NEURODEVELOPMENTAL DISORDER WITH HYPERKINETIC MOVEMENTS, SEIZURES, AND STRUCTURAL BRAIN ABNORMALITIES (1); Neurodevelopmental Disorder with Epilepsy, Cataracts, Feeding Difficulties, and Delayed Brain Myelination (1); NEURODEVELOPMENTAL DISORDER WITH SEIZURES, HYPOTONIA, AND BRAIN IMAGING ABNORMALITIES (1); NEURODEVELOPMENTAL DISORDER AND STRUCTURAL BRAIN ANOMALIES WITH OR WITHOUT SEIZURES AND SPASTICITY (1); BRAIN ABNORMALITIES, NEURODEGENERATION, AND DYSOSTEOSCLEROSIS (1); HEART AND BRAIN MALFORMATION SYNDROME (1); Neurodevelopmental Disorder and Language Delay with or Without Structural Brain Abnormalities (1); GENITOURINARY AND/OR BRAIN MALFORMATION SYNDROME (1); NEURODEVELOPMENTAL DISORDER WITH HYPOTONIA AND CHARACTERISTIC BRAIN ABNORMALITIES (1); NEURODEVELOPMENTAL DISORDER WITH HYPOTONIA, FEEDING DIFFICULTIES, FACIAL DYSMORPHISM, AND BRAIN ABNORMALITIES (1); NEURODEGENERATION, INFANTILE-ONSET, WITH OPTIC ATROPHY AND BRAIN ABNORMALITIES (1)
